Organism: Homo sapiens
Source: Enrichr library Rare Diseases AutoRIF Gene Lists
Set type: genes associated with a disease
Resource: https://amp.pharm.mssm.edu/geneshot/

Genes (127):
TXNL4A IKBKB OFD1 IKBKG OTX2 TBX4 PALM SF3B4 GSK3B ATM FOXC2 MED13L NKX2-5 HP PRKG2 PLCL1 COIL FBN2 PTER ERAS DNAH10 PAX6 SMCP FLNA HBA1
IRF6 NF2 RASGEF1B TGDS FGF9 COL2A1 PTPRS ACD KCNJ16 KCNJ2 TTC28 PTPRF MED12 SCD HDAC4 TTPA KIN SPR DENND2B COL1A1 WNT1 BMPR1B CCND1 CD4 SCD5
C7 BPNT2 OSR2 PLCB4 F7 COL11A1 TCOF1 INSC RUNX1 GNAI3 EFTUD2 SNRPN KY SRI NES CPO TBX22 ENOPH1 SNRPF SATB2 BMP2 STAC3 LUM SOX9 MBP
DLX5 MN1 ABO SHH MARS1 RBM5 BMP7 DMD SOX10 TGFB3 RHO SNRPB BCR GAN PITPNB DLX6 CLPS MAPK1 POR CARS1 COL11A2 BOLL EIF4A3 EDN1 GRM4
CANT1 DDX3X UPF3B HNRNPD KIF15 C2 CHAT REN MAL SOX11 PHAX KIT COL1A2 UBC CAST ESCO2 SLC26A2 BMPR2 MYMK BMP4 JAG1 SCT GATA4 MSX1 AXIN2
RBM10 MAP2K6

Gene list: Pierre Robin's sequence
